Organism: Macaca mulatta
Source: Gene Ontology annotations
Aspect: biological process
Evidence codes: IBA biological aspect of ancestor; IEA electronic annotation

Genes annotated directly (1):
- TNS3 (tensin 3): involved in, IBA

Genes annotated directly: involved in, IEA (12):
- CCR7 (C-C motif chemokine receptor 7)
- CRK (CRK proto-oncogene, adaptor protein)
- DAG1 (dystroglycan 1)
- DOK7 (docking protein 7)
- LRP4 (LDL receptor related protein 4)
- MUSK (muscle associated receptor tyrosine kinase)
- PIK3CB (phosphatidylinositol-4,5-bisphosphate 3-kinase catalytic subunit beta)
- PIK3CG (phosphatidylinositol-4,5-bisphosphate 3-kinase catalytic subunit gamma)
- RASGRF1 (Ras protein specific guanine nucleotide releasing factor 1)
- SRC (SRC proto-oncogene, non-receptor tyrosine kinase)
- TEK (TEK receptor tyrosine kinase)
- WNT5A (Wnt family member 5A)

GO term: positive regulation of Rac protein signal transduction
Any process that activates or increases the frequency, rate or extent of Rac protein signal transduction.
Identifier: GO:0035022
Synonyms: up regulation of Rac protein signal transduction; up-regulation of Rac protein signal transduction; upregulation of Rac protein signal transduction
Parent terms: is a regulation of Rac protein signal transduction; is a positive regulation of small GTPase mediated signal transduction
Regulates: positively regulates Rac protein signal transduction
